Organism: Schizosaccharomyces pombe
Source: PomBase single-locus phenotype annotations

Genes whose perturbation gives this phenotype (4):
- taz1 (telomere length regulator): taz1delta (deletion, Chromatin immunoprecipitation experiment) PMID:21633354
- yox1 (MBF complex corepressor Yox1): yox1delta (deletion, microscopy) PMID:30635289
- res2 (MBF transcription factor complex subunit Res2): res2delta (deletion, microscopy) PMID:30635289
- nrm1 (protein nrm1): nrm1delta (deletion, microscopy) PMID:30635289

Phenotype: increased protein localization to chromatin at chromosome arms
A cell phenotype observed in the vegetative growth phase of the life cycle in which the localization of a protein to chromatin is increased along the chromosome arms.
Identifier: FYPO:0005026
Synonyms: increased protein localisation to chromatin at chromosome arms; increased protein localization to chromatin along chromosome arms; increased protein localization to chromatin at chromosome arms during vegetative growth; increased protein localization to chromosome arm chromatin
Parent terms: is a increased protein localization to chromatin during vegetative growth
